late endosome lumen
Homo sapiens, Harmonizome dataset GO Cellular Component Annotations 2023

The volume enclosed by the membrane of a late endosome. (Gene Ontology, GO_0031906)

Link: http://amigo.geneontology.org/amigo/term/GO:0031906
Set type: cellular component
Association: gene-cellular component associations from curated gene annotations
Measurement: association by literature curation

Genes (9):
IL12A, PGA3, NAPSA, IL12B, CTSH, PGA4, PGA5, SFTPC, SFTPB
